Organism: Homo sapiens
Source: Harmonizome dataset GeneRIF Biological Term Annotations
Set type: biological term
Association: gene-biological term associations from literature-supported statements describing functions of genes
Measurement: association by literature curation

Genes (15):
- AMY1A (amylase alpha 1A)
- CCK (cholecystokinin)
- CNR1 (cannabinoid receptor 1)
- FTO (FTO alpha-ketoglutarate dependent dioxygenase)
- GCG (glucagon)
- GHRL (ghrelin and obestatin prepropeptide)
- INS (insulin)
- LEP (leptin)
- MC4R (melanocortin 4 receptor)
- NPY (neuropeptide Y)
- PPARA (peroxisome proliferator activated receptor alpha)
- PPARG (peroxisome proliferator activated receptor gamma)
- PYY (peptide YY)
- PYY3 (peptide YY 3 (pseudogene))
- RAI1 (retinoic acid induced 1)

Set: satiety
